FOXA3 (forkhead box A3) (part 2 of 2)
Homo sapiens, TFLink, small- and large-scale evidence

Targets, continued:
MSR1, MSTO1, MSX1, MTA1, MTA2, MTAP, MTBP, MTCH2, MTCL2, MTERF1, MTERF4, MTF2, MTFR2, MTG2, MTHFD1L, MTHFD2L, MTHFS, MTIF2, MTM1, MTMR11, MTMR12, MTMR14, MTMR2, MTMR4, MTOR,
MTRF1L, MTSS1, MTSS2, MTTP, MTUS1, MTX1, MTX3, MUC1, MUL1, MUS81, MVB12B, MVD, MVK, MVP, MXD1, MXI1, MYADM, MYBPC1, MYCBP2, MYDGF, MYEF2, MYL5, MYL6B, MYLIP, MYLK,
MYO10, MYO15A, MYO15B, MYO18A, MYO18B, MYO19, MYO1B, MYO5B, MYO7A, MYO9A, MYO9B, MYOM1, MYOM2, MYOM3, MYORG, MYRFL, MYSM1, MZB1, MZT1, MZT2B, N4BP1, N4BP2, N4BP2L1, N4BP2L2, NAA20,
NAA38, NAA40, NAA80, NAALAD2, NAB2, NABP1, NABP2, NACA, NACC1, NADK2, NAE1, NAF1, NAGLU, NAGPA, NAMPT, NAP1L4, NAPA, NAPB, NAPG, NAT1, NAT8, NAT9, NAXD, NBEAL1, NBEAL2,
NBPF11, NBPF15, NBPF19, NBPF9, NBR1, NCAM1, NCAPG, NCAPH2, NCBP3, NCK1, NCMAP, NCOA2, NCOA3, NCOA4, NCOA5, NCOA7, NCOR1, NCOR2, NCSTN, NDC80, NDEL1, NDOR1, NDRG1, NDRG2, NDRG4,
NDST1, NDST2, NDUFA10, NDUFA11, NDUFA12, NDUFA7, NDUFA9, NDUFAB1, NDUFAF1, NDUFAF5, NDUFAF6, NDUFAF7, NDUFB10, NDUFB6, NDUFB9, NDUFC1, NDUFC2, NDUFC2-KCTD14, NDUFS1, NDUFS2, NDUFS3, NDUFS4, NDUFS6, NDUFV2, NEBL,
NECAB3, NECTIN1, NECTIN3, NEDD4, NEDD4L, NEIL2, NEK10, NEK11, NEK4, NEK7, NELFB, NELFCD, NELFE, NEMF, NEMP1, NEO1, NET1, NEU1, NEURL1, NEURL2, NF1, NFAT5, NFATC2, NFATC3, NFATC4,
NFE2L1, NFE2L2, NFIA, NFIB, NFIC, NFIX, NFKBIA, NFKBIB, NFKBIL1, NFKBIZ, NFS1, NFX1, NFYB, NFYC, NGEF, NGRN, NHEJ1, NHERF1, NHERF2, NHLRC1, NHP2, NHSL1, NIBAN1, NIPA2, NIPAL1,
NIPAL2, NIPBL, NIPSNAP2, NISCH, NIT2, NKAIN1, NKAIN4, NKAP, NKD1, NKIRAS2, NKX6-3, NLE1, NLGN2, NLRC4, NLRC5, NLRP12, NMB, NMBR, NME1, NME2, NME6, NMT1, NMUR1, NOA1, NOB1,
NOC3L, NOC4L, NOCT, NOD1, NODAL, NOL10, NOL11, NOL12, NOL3, NOL4L, NOL6, NOL7, NOL9, NOLC1, NOM1, NOMO1, NOMO3, NOP10, NOP14, NOP16, NOP2, NOP56, NOP58, NOP9, NOPCHAP1,
NOS2, NOS3, NOSIP, NOTCH2NLA, NOTUM, NOXA1, NOXO1, NPC1, NPC1L1, NPC2, NPDC1, NPEPL1, NPEPPS, NPHP1, NPHP3, NPIPB2, NPLOC4, NPM1, NPM3, NPPB, NPR1, NPRL3, NPY1R, NQO2, NR0B2,
NR1D1, NR1D2, NR1H3, NR1I3, NR2F1, NR2F6, NR3C1, NR4A1, NR5A2, NR6A1, NRAS, NRBF2, NRDE2, NRF1, NRIP1, NRIP3, NRL, NRP1, NRSN2, NSA2, NSD2, NSD3, NSDHL, NSFL1C, NSG1,
NSG2, NSL1, NSMCE1, NSMCE2, NSMCE3, NSMCE4A, NSMF, NSRP1, NSUN2, NSUN4, NSUN5, NSUN6, NT5DC2, NT5DC3, NT5DC4, NT5M, NTAN1, NTMT1, NTNG1, NUAK2, NUB1, NUBPL, NUCB1, NUCB2, NUCLEOLIN,
NUDC, NUDCD2, NUDT13, NUDT15, NUDT2, NUDT6, NUDT7, NUDT8, NUDT9, NUF2, NUFIP2, NUGGC, NUMA1, NUMB, NUP107, NUP153, NUP205, NUP214, NUP35, NUP42, NUP50, NUP54, NUP58, NUP62, NUP93,
NUPR1, NUS1, NUTM1, NXF1, NXN, NYAP1, OAF, OAS1, OAS2, OAT, OAZ1, OAZ3, OBSCN-AS1, OCEL1, OCIAD1, ODAD3, ODAPH, ODC1, OGDH, OGDHL, OGFR, OGT, OLA1, OLFM1, OLFM2,
OLFM3, OMA1, OMG, OPA1, OPA3, OPLAH, OPRM1, OR2F1, OR4K2, ORAI1, ORC1, ORC4, ORC6, ORM1, ORM2, ORMDL1, ORMDL3, OS9, OSBP2, OSBPL10, OSBPL6, OSBPL7, OSBPL8, OSBPL9, OSER1,
OSGEPL1, OSGIN1, OSMR, OSR2, OST4, OTOP2, OTOR, OTUB1, OTUB2, OTUD1, OTUD3, OTUD4, OTUD7B, OVCA2, OVGP1, OVOL1, OVOL2, OXLD1, OXTR, P2RX4, P2RX6, P2RX7, P2RY6, P3H2, P4HA1,
P4HA3, PA2G4, PAAT, PABIR2, PABPC1, PABPC4, PABPN1, PACC1, PACRG, PACRGL, PACS1, PACSIN2, PACSIN3, PAFAH1B2, PAFAH2, PAGR1, PAIP2, PALM, PALM2AKAP2, PALM3, PALMD, PAM16, PAN3, PANK1, PANK3,
PAPSS1, PAQR4, PAQR8, PARD6A, PARD6B, PARK7, PARL, PARN, PARP1, PARP12, PARP14, PARP16, PARP3, PARP4, PARS2, PARVB, PATJ, PATZ1, PAX6, PAXBP1, PBK, PBRM1, PC, PCBD1, PCBD2,
PCBP1, PCBP2, PCBP4, PCCA, PCCB, PCDH9, PCDHB13, PCDHB2, PCDHB6, PCDHGB1, PCDHGB4, PCED1A, PCGF1, PCGF2, PCGF3, PCGF5, PCID2, PCK1, PCK2, PCLAF, PCM1, PCMTD1, PCMTD2, PCNP, PCNT,
PCNX1, PCNX3, PCNX4, PCOLCE, PCSK1, PCYOX1L, PCYT1A, PDCD2L, PDCD4, PDCD5, PDCD6, PDCD6IP, PDCD7, PDCL, PDE11A, PDE12, PDE1B, PDE4A, PDE4C, PDE4D, PDE5A, PDE6B, PDE6D, PDE8A, PDE9A,
PDF, PDGFB, PDGFC, PDGFRB, PDHB, PDIA3, PDIA4, PDIA5, PDIK1L, PDK2, PDK3, PDK4, PDLIM1, PDLIM2, PDLIM4, PDLIM5, PDPK1, PDPR, PDS5A, PDS5B, PDSS1, PDSS2, PDXDC1, PDXK, PDZD11,
PDZD7, PDZD9, PDZK1, PEAK1, PEAK3, PEBP1, PECR, PEG3, PELI1, PELI2, PEMT, PER1, PER2, PET100, PEX1, PEX10, PEX19, PEX2, PEX3, PEX39, PFAS, PFDN1, PFDN5, PFDN6, PFKFB1,
PFKFB2, PFKFB3, PFKFB4, PFKM, PFN2, PGAM1, PGAM5, PGAP2, PGBD2, PGBD4, PGBD5, PGC, PGCKA1, PGD, PGGT1B, PGK1, PGRMC2, PGS1, PHACTR4, PHB1, PHB2, PHF1, PHF10, PHF11, PHF12,
PHF20, PHF23, PHF3, PHF5A, PHF7, PHF8, PHIP, PHKB, PHKG2, PHLDA1, PHLDA3, PHLDB1, PHLDB2, PHLPP1, PHOSPHO1, PHPT1, PHRF1, PI4K2A, PI4KA, PIAS2, PIBF1, PIERCE1, PIERCE2, PIF1, PIGB,
PIGBOS1, PIGF, PIGG, PIGH, PIGK, PIGL, PIGN, PIGP, PIGT, PIGV, PIGW, PIGX, PIGZ, PIH1D1, PIK3C2A, PIK3C2B, PIK3C3, PIK3CA, PIK3IP1, PIK3R1, PIK3R3, PIK3R4, PIKFYVE, PIM1, PINK1,
PINX1, PIP4K2B, PIP4P1, PIP4P2, PIPOX, PITPNA, PITPNC1, PITPNM3, PITRM1, PITX1, PITX3, PIWIL2, PJA2, PJVK, PKD1, PKD1L2, PKD2, PKDCC, PKIB, PKLR, PKM, PKN2, PKP3, PKP4, PLA2G4D,
PLA2G6, PLAA, PLAAT5, PLAC8, PLAG1, PLAT, PLCB1, PLCG2, PLCH1, PLCXD1, PLCXD2, PLD3, PLEC, PLEKHA1, PLEKHA7, PLEKHB1, PLEKHB2, PLEKHF1, PLEKHF2, PLEKHG2, PLEKHG4, PLEKHG5, PLEKHH1, PLEKHM1, PLEKHM3,
PLG, PLGRKT, PLIN2, PLIN3, PLIN5, PLOD1, PLOD2, PLPP5, PLPP6, PLPPR1, PLSCR1, PLSCR4, PLXDC1, PLXNA2, PLXNB1, PLXND1, PMEL, PMM1, PMPCA, PMS1, PNLIPRP1, PNMA8B, PNP, PNPLA2, PNPLA6,
PNPLA7, PNPLA8, PNPT1, PNRC1, POC1A, POC1B, POC1B-GALNT4, POC5, PODXL2, POFUT3, POGK, POGLUT1, POGLUT2, POLA1, POLD1, POLD3, POLD4, POLDIP2, POLE, POLE4, POLG, POLI, POLN, POLQ, POLR1C,
POLR1F, POLR1H, POLR2B, POLR2C, POLR2D, POLR2E, POLR2I, POLR2J, POLR2K, POLR2L, POLR2M, POLR3B, POLR3C, POLR3D, POLR3E, POLR3H, POLR3K, POLRMT, POM121, POM121C, POM121L2, POMGNT2, POMP, POMT2, POMZP3,
PON1, PON2, POP7, POR, POT1, POTEF, POU2AF1, POU6F1, POU6F2, PPA2, PPAN, PPARD, PPARGC1A, PPCDC, PPFIA3, PPFIA4, PPFIBP2, PPHLN1, PPIB, PPID, PPIF, PPIG, PPIH, PPIL4, PPIP5K2,
PPL, PPM1A, PPM1H, PPM1N, PPP1CA, PPP1CC, PPP1R12B, PPP1R12C, PPP1R15A, PPP1R15B, PPP1R16A, PPP1R21, PPP1R35, PPP1R37, PPP1R3C, PPP1R3E, PPP1R8, PPP1R9A, PPP2CB, PPP2R1B, PPP2R3B, PPP2R5A, PPP2R5B, PPP2R5C, PPP2R5E,
PPP3R1, PPP4R1, PPP4R2, PPP4R3A, PPP4R3B, PPP5D1P, PPP6C, PPP6R1, PPP6R2, PPRC1, PPT2, PPWD1, PRAG1, PRAME, PRC1, PRCC, PRCP, PRDM10, PRDM11, PRDM8, PRDX1, PRDX4, PREP, PREPL, PRICKLE3,
PRICKLE4, PRIM1, PRIM2, PRKAB2, PRKACA, PRKACB, PRKAG1, PRKCE, PRKCH, PRKCSH, PRKCZ, PRKD3, PRKDC, PRKG2, PRKN, PRKRA, PRKRIP1, PRLHR, PRLR, PRM3, PRMT2IP, PRMT5, PRMT6, PRND, PRNP,
PRNT, PROC, PROCR, PRODH2, PROS1, PROSER3, PROX1, PRPF18, PRPF3, PRPF38A, PRPF4, PRPF40B, PRPSAP1, PRR14, PRR14L, PRR15L, PRR18, PRR5, PRR5-ARHGAP8, PRRC2B, PRRG2, PRRT1, PRRT1B, PRRT2, PRSS22,
PRSS27, PRTG, PRUNE1, PRXL2A, PRXL2C, PSAT1, PSCA, PSD3, PSEN1, PSMA1, PSMA3, PSMA6, PSMA7, PSMB1, PSMB3, PSMB4, PSMB6, PSMB8, PSMB9, PSMC1, PSMC2, PSMC3IP, PSMC4, PSMD1, PSMD11,
PSMD12, PSMD3, PSMD5, PSMD6, PSMD7, PSMD8, PSMD9, PSME3, PSMF1, PSMG3, PSMG4, PSORS1C1, PSPC1, PSPH, PSRC1, PSTK, PSTPIP1, PTBP1, PTBP3, PTCD1, PTCH1, PTDSS2, PTEN, PTGER1, PTGER3,
PTGES3, PTHLH, PTK2, PTK7, PTMA, PTMS, PTP4A1, PTP4A2, PTPA, PTPN11, PTPN12, PTPN18, PTPN23, PTPN4, PTPN6, PTPRG, PTPRH, PTPRK, PTPRM, PTPRS, PTPRU, PTRH2, PTTG1IP, PUF60, PUM1,
PUM2, PUM3, PURA, PURG, PUS1, PUS10, PUS3, PWP2, PWWP2B, PWWP3A, PXK, PXMP2, PXN, PXT1, PXYLP1, PYCR1, PYCR3, PYGL, PYROXD1, PYROXD2, PYURF, QDPR, QPCT, QRICH1, QRSL1,
QTGAL, QTMAN, QTRT1, QTRT2, R3HCC1, R3HDM2, RAB11A, RAB11FIP3, RAB11FIP4, RAB17, RAB18, RAB20, RAB21, RAB26, RAB27A, RAB31, RAB32, RAB35, RAB37, RAB3C, RAB3GAP2, RAB3IL1, RAB40B, RAB43, RAB4A,
RAB5A, RAB5B, RAB5C, RAB5IF, RAB6A, RAB8A, RABAC1, RABEPK, RABGAP1, RABGEF1, RABGGTA, RABGGTB, RABL2B, RACGAP1, RAD18, RAD21, RAD23A, RAD50, RAD51, RAD51B, RAD51D, RAD52, RAD54L, RAD9A, RAD9B,
RADIL, RAF1, RAI14, RALB, RALBP1, RALGDS, RAMP1, RAN, RANBP1, RANBP2, RANBP3, RANBP6, RAP1GAP, RAP1GAP2, RAP1GDS1, RAP2A, RAP2B, RAP2C, RAPGEF1, RAPGEF3, RAPGEF5, RAPGEF6, RAPH1, RARA, RARB,
RARS1, RASAL2, RASD1, RASGEF1C, RASGRF1, RASGRP2, RASGRP3, RASIP1, RASL10A, RASL10B, RASSF4, RASSF5, RASSF7, RB1, RBBP5, RBBP6, RBBP9, RBCK1, RBFOX2, RBL2, RBM12B, RBM15, RBM15B, RBM17, RBM18,
RBM19, RBM22, RBM23, RBM25, RBM28, RBM3, RBM34, RBM39, RBM4, RBM41, RBM45, RBM47, RBM48, RBM4B, RBM5, RBM6, RBMS1, RBMS2, RBMX, RBPJ, RBSN, RBX1, RC3H2, RCAN1, RCAN3,
RCC1, RCC2, RCE1, RCHY1, RCL1, RCN1, RCOR2, RCOR3, RDH12, REEP2, REEP5, REG4, RELB, RELT, REP15, REPS1, RER1, RERE, RESF1, RESP18, RETREG2, REV1, REV3L, REX1BD, REXO4,
RFC1, RFC3, RFC5, RFFL, RFK, RFLNA, RFPL2, RFX2, RFX4, RFXANK, RGL1, RGL2, RGMB, RGN, RGP1, RGPD8, RGS14, RGS2, RGS20, RGS3, RGS4, RGS5, RGS9, RHBDD1, RHBDF1,
RHBG, RHCG, RHEB, RHEX, RHOB, RHOBTB2, RHOBTB3, RHOF, RHOG, RHOJ, RHOT1, RHOT2, RHPN2, RIBC2, RIF1, RIGI, RILP, RING1, RINT1, RIOK1, RIOX1, RIPOR1, RIPOR2, RLIG1, RLIM,
RMC1, RMDN1, RMDN2, RMDN3, RMI2, RMND1, RMP64, RNASE11, RNASE2, RNASE4, RNASEH1, RNASEH2B, RND1, RND2, RND3, RNF10, RNF103, RNF111, RNF114, RNF115, RNF122, RNF128, RNF13, RNF130, RNF139,
RNF141, RNF144B, RNF146, RNF166, RNF168, RNF183, RNF185, RNF186, RNF187, RNF19A, RNF19B, RNF2, RNF207, RNF216, RNF220, RNF26, RNF34, RNF38, RNF39, RNF40, RNF41, RNF43, RNF44, RNF7, RNF8,
RNFT2, RNGTT, RNH1, RO60, ROBO3, ROBO4, ROCK2, ROGDI, ROMO1, RORA, RORC, RP2, RP9, RPA1, RPA3, RPAP3, RPF2, RPGRIP1, RPGRIP1L, RPH3A, RPH3AL, RPIA, RPL10, RPL10A, RPL11,
RPL12, RPL13A, RPL17, RPL17-C18orf32, RPL18, RPL18A, RPL21, RPL22, RPL22L1, RPL24, RPL26L1, RPL27, RPL27A, RPL29, RPL3, RPL31, RPL36, RPL36A, RPL36A-HNRNPH2, RPL36AL, RPL37, RPL37A, RPL38, RPL4, RPL41,
RPL5, RPL6, RPL7A, RPL7L1, RPL8, RPN1, RPN2, RPP14, RPP21, RPRD1A, RPRD1B, RPS10, RPS10-NUDT3, RPS12, RPS13, RPS15, RPS15A, RPS16, RPS17, RPS18, RPS19, RPS19BP1, RPS2, RPS20, RPS23,
RPS24, RPS26, RPS27, RPS28, RPS3A, RPS4X, RPS4Y1, RPS6KA1, RPS6KA3, RPS6KB1, RPS6KB2, RPS6KC1, RPS7, RPTOR, RPUSD3, RRAGA, RRAGC, RRAS, RRAS2, RRBP1, RREB1, RRP1, RRP12, RRP15, RRP1B,
RRP36, RRP7A, RRP8, RRS1, RSBN1, RSBN1L, RSF1, RSPH10B, RSPH10B2, RSPH14, RSRP1, RTCA, RTF2, RTKN, RTN2, RTN4, RTN4IP1, RTTN, RUFY1, RUFY2, RUNDC3A, RUNX1, RUSC1, RUSC2, RUSF1,
RUVBL1, RWDD1, RWDD3, RXFP4, RXRB, RYBP, S100A13, S100A14, S100A2, S100A4, S100P, S100PBP, SAA4, SAAL1, SAC3D1, SACK1E, SACK1H, SACM1L, SAE1, SAFB, SAFB2, SAMD11, SAMD15, SAMD3, SAMD4A,
SAMD4B, SAMM50, SANBR, SAP30, SAP30L, SAR1A, SAR1B, SARAF, SARDH, SARM1, SARS2, SART1, SART3, SASS6, SAT1, SAT2, SATB2, SAV1, SAXO1, SAXO5, SBDS, SBNO2, SC5D, SCAF1, SCAF11,
SCAI, SCAMP1, SCAMP3, SCAMP4, SCAMP5, SCAP, SCARA3, SCARB1, SCARB2, SCD, SCFD1, SCG2, SCG3, SCG5, SCGB2B2, SCGN, SCLT1, SCLY, SCML1, SCML2, SCML4, SCN1A, SCN2A, SCN4A, SCN4B,
SCNM1, SCNN1A, SCNN1G, SCO1, SCP2, SCRIB, SCRN2, SCRN3, SCRT1, SCUBE1, SDAD1, SDC1, SDC2, SDCBP, SDCBP2, SDCCAG8, SDE2, SDHAF1, SDHAF3, SDHC, SDHD, SDK1, SDK2, SDR39U1, SEC13,
SEC14L1, SEC14L5, SEC16A, SEC22B, SEC23IP, SEC24A, SEC24B, SEC31A, SEC61A1, SEC61A2, SEC62, SECISBP2L, SEH1L, SEL1L, SEL1L2, SELENOF, SELENOM, SELENOP, SEM1, SEMA3A, SEMA3B, SEMA4B, SEMA4C, SEMA6A, SEMA7A,
SENP1, SENP3, SENP5, SENP7, SENP8, SEPTIN1, SEPTIN10, SEPTIN11, SEPTIN12, SEPTIN5, SEPTIN8, SEPTIN9, SERAC1, SERGEF, SERPINA1, SERPINA10, SERPINA11, SERPINA12, SERPINA3, SERPINA6, SERPINA7, SERPINB8, SERPINC1, SERPIND1, SERPINE1,
SERPINE2, SERPINF1, SERPINF2, SERTAD2, SETBP1, SETD3, SETD5, SETD6, SETDB1, SEZ6, SF3A1, SF3A3, SF3B2, SF3B5, SF3B6, SFI1, SFN, SFPQ, SFT2D3, SFXN1, SFXN3, SFXN5, SGK1, SGK3, SGO1,
SGO2, SGPL1, SGTA, SH2B1, SH2B3, SH2D2A, SH2D3A, SH2D4A, SH2D5, SH2D6, SH2D7, SH3BGRL3, SH3BP1, SH3BP2, SH3BP4, SH3D19, SH3GL1, SH3GLB1, SH3KBP1, SH3RF1, SH3RF2, SH3TC1, SH3YL1, SHANK2, SHBG,
SHC2, SHF, SHFL, SHH, SHISA5, SHLD2, SHLD3, SHOC1, SHPK, SHPRH, SHQ1, SHROOM1, SIAH2, SIDT2, SIGIRR, SIK2, SIKE1, SIL1, SIN3A, SINHCAF, SIRAL2, SIRPA, SIRT1, SIRT2, SIRT6,
SIX1, SIX5, SKA1, SKA3, SKAP1, SKIC2, SLC11A2, SLC12A1, SLC12A6, SLC12A8, SLC13A3, SLC13A5, SLC15A2, SLC15A4, SLC16A3, SLC16A5, SLC17A1, SLC17A2, SLC17A6, SLC19A2, SLC19A3, SLC1A4, SLC1A5, SLC22A10, SLC22A11,
SLC22A16, SLC22A23, SLC22A25, SLC22A31, SLC22A9, SLC23A1, SLC23A2, SLC24A1, SLC25A10, SLC25A12, SLC25A15, SLC25A16, SLC25A17, SLC25A18, SLC25A23, SLC25A25, SLC25A26, SLC25A28, SLC25A3, SLC25A32, SLC25A36, SLC25A38, SLC25A39, SLC25A40, SLC25A42,
SLC25A46, SLC26A1, SLC26A2, SLC27A4, SLC27A5, SLC29A4, SLC2A1, SLC2A13, SLC2A2, SLC2A4, SLC2A4RG, SLC2A8, SLC30A5, SLC30A6, SLC31A1, SLC33A1, SLC35A3, SLC35A5, SLC35B1, SLC35C1, SLC35D1, SLC35E1, SLC35E3, SLC35E4, SLC35F5,
SLC35H1, SLC36A1, SLC37A2, SLC37A3, SLC38A11, SLC38A12, SLC38A2, SLC38A4, SLC38A6, SLC38A9, SLC39A1, SLC39A10, SLC39A11, SLC39A13, SLC39A3, SLC39A4, SLC39A6, SLC39A7, SLC39A8, SLC39A9, SLC41A3, SLC43A1, SLC44A1, SLC44A4, SLC45A3,
SLC45A4, SLC46A1, SLC47A1, SLC49A3, SLC4A2, SLC4A7, SLC51A, SLC51B, SLC5A2, SLC5A9, SLC60A2, SLC61A1, SLC66A2, SLC67A2, SLC68A1, SLC6A12, SLC6A14, SLC6A6, SLC71A2, SLC7A11, SLC7A2, SLC7A5, SLC7A6, SLC7A7, SLC7A9,
SLC8A2, SLC9A1, SLC9A5, SLC9A7, SLC9B1, SLC9D1, SLCO2A1, SLCO2B1, SLCO4A1, SLCO4C1, SLF1, SLF2, SLFN12, SLIRP, SLIT3, SLMAP, SLTM, SLU7, SLX4, SLX4IP, SMAD3, SMAD4, SMAD5, SMAD6, SMAD7,
SMAGP, SMAP1, SMARCA1, SMARCA2, SMARCAD1, SMARCAL1, SMARCC2, SMARCD1, SMARCD2, SMARCD3, SMC1B, SMC3, SMC4, SMCHD1, SMCO4, SMDT1, SMG1, SMG5, SMG6, SMG7, SMG8, SMIM1, SMIM13, SMIM14, SMIM15,
SMIM29, SMIM35, SMIM7, SMIM8, SMLR1, SMOX, SMPD3, SMPD4, SMTN, SMU1, SMURF2, SMYD2, SMYD4, SMYD5, SNAP23, SNAP29, SNAP47, SNAPC3, SNAPC4, SNAPIN, SNF8, SNORC, SNRNP25, SNRNP27, SNRPA,
SNRPA1, SNRPB, SNRPB2, SNRPD1, SNRPD2, SNRPD3, SNRPE, SNRPF, SNRPG, SNRPN, SNTG1, SNU13, SNURF, SNW1, SNX1, SNX10, SNX12, SNX13, SNX15, SNX17, SNX18, SNX19, SNX24, SNX27, SNX29,
SNX30, SNX31, SNX4, SNX5, SOAT1, SOCS1, SOCS2, SOCS3, SOCS4, SOCS6, SOCS7, SOD2, SORBS2, SORBS3, SORD, SORL1, SORT1, SOS1, SOS2, SOWAHC, SOX12, SOX18, SOX6, SOX7, SP140L,
SP5, SP7, SPACA5, SPACA6, SPAG1, SPAG16, SPAG8, SPAG9, SPARC, SPART, SPAST, SPATA1, SPATA20, SPATA24, SPATS2, SPATS2L, SPC24, SPCS1, SPDEF, SPECC1, SPEF1, SPEG, SPESP1, SPG11, SPG21,
SPG7, SPHK1, SPHK2, SPIDR, SPIN3, SPIN4, SPINK1, SPINK9, SPIRE2, SPMIP10, SPNS1, SPOCD1, SPON2, SPOP, SPPL2A, SPRED2, SPRING, SPRY1, SPRY2, SPRYD4, SPRYD7, SPSB3, SPTAN1, SPTBN1, SPTBN4,
SPTLC1, SPTSSA, SQSTM1, SRA1, SRARP, SRBD1, SRC, SRCAP, SRCIN1, SRD5A1, SREBF1, SREK1IP1, SRF, SRFBP1, SRGAP1, SRI, SRP19, SRP54, SRP68, SRP72, SRRD, SRRM1, SRRM3, SRSF10, SRSF11,
SRSF3, SRSF5, SRSF9, SRXN1, SS18L1, SSB, SSBP1, SSBP2, SSR1, SSR3, SSR4, SSRP1, SSTR2, SSTR5, SSU72, SSUH2, ST18, ST20, ST3GAL1, ST3GAL2, ST3GAL6, ST6GAL1, ST6GALNAC4, ST6GALNAC6, ST7,
ST7L, ST8SIA1, STAB1, STAG1, STAG2, STAM2, STAMBP, STAR, STARD10, STARD3, STAT1, STAT2, STAT3, STAT4, STAT5B, STC2, STEAP1, STEAP1B, STEAP2, STEEP1, STIL, STIM1, STIM2, STIMATE, STIMATE-MUSTN1,
STIP1, STK10, STK11, STK25, STK3, STK35, STK38L, STKLD1, STMN1, STMN3, STN1, STOM, STOML1, STOML2, STON2, STRIP1, STRN, STT3A, STT3B, STUM, STX10, STX16, STX16-NPEPL1, STX18, STX1A,
STX2, STX3, STX7, STX8, STXBP2, STXBP4, STXBP5, STXBP5L, STYXL1, SUB1, SUCLA2, SUDS3, SUFU, SUGCT, SUGT1, SULT1C2, SULT1E1, SULT2A1, SULT2B1, SULT6B1, SUMO1, SUN1, SUN2, SUN3, SUOX,
SUPT3H, SUPT4H1, SUPT5H, SUPV3L1, SURF1, SURF2, SURF6, SUSD6, SUV39H1, SV2B, SVIL, SVIP, SVOP, SWAP70, SWI5, SWT1, SYAP1, SYBU, SYCE3, SYF2, SYMPK, SYN1, SYN3, SYNCRIP, SYNE1,
SYNE2, SYNJ1, SYNJ2, SYNJ2BP, SYNJ2BP-COX16, SYNM, SYNRG, SYP, SYS1, SYS1-DBNDD2, SYT1, SYT17, SYT4, SYT7, SYTL1, SYTL2, SZRD1, SZT2, TAB2, TAB3, TACC1, TACC3, TACO1, TACR1, TADA1,
TAF1, TAF10, TAF11, TAF1B, TAF1C, TAF1D, TAF2, TAF3, TAF4, TAF4B, TAF5L, TAF8, TAF9B, TAFA2, TAFA4, TAFA5, TAGLN2, TAMM41, TANGO6, TANK, TAOK1, TAOK2, TAP2, TAPBPL, TARS2,
TARS3, TAS1R1, TAS2R19, TASOR2, TATDN1, TATDN3, TBC1D1, TBC1D12, TBC1D13, TBC1D14, TBC1D15, TBC1D16, TBC1D17, TBC1D19, TBC1D22A, TBC1D22B, TBC1D2B, TBC1D31, TBC1D32, TBC1D5, TBC1D8, TBC1D8B, TBC1D9, TBC1D9B, TBCA,
TBCB, TBCC, TBCCD1, TBCD, TBCE, TBCEL, TBK1, TBL1X, TBL1XR1, TBL2, TBP, TBPL1, TBX15, TBX3, TBXAS1, TCAF1, TCAIM, TCEA1, TCEA2, TCERG1, TCF12, TCF7L2, TCFL5, TCHP, TCIRG1,
TCOF1, TCP1, TCP11L2, TDG, TDP1, TDP2, TDRD10, TDRD7, TDRP, TEAD1, TEAD2, TEAD4, TECPR2, TECTA, TEDC1, TEDC2, TEF, TEFM, TEKT1, TENM3, TERF2, TERF2IP, TES, TESC, TESK1,
TESK2, TET2, TEX10, TEX12, TEX15, TEX2, TEX261, TEX30, TEX38, TEX9, TF, TFAM, TFAP4, TFB2M, TFDP2, TFE3, TFEB, TFF1, TFF3, TFIP11, TFPI, TFR2, TFRC, TGDS, TGFB1,
TGFBI, TGFBR2, TGFBR3, TGIF1, TGIF2, TGM2, TGM5, TGS1, THADA, THAP1, THAP11, THAP12, THAP2, THAP3, THAP4, THAP6, THAP7, THBS1, THBS3, THBS4, THEM6, THOC2, THOC5, THRA, THSD4,
THUMPD1, THYN1, TIA1, TICAM1, TICAM2, TIE1, TIGD1, TIGD2, TIGD6, TIMM10, TIMM13, TIMM17A, TIMM22, TIMM23, TIMM50, TIMM8B, TIMM9, TIMMDC1, TIMP2, TINAGL1, TIPARP, TIPIN, TJAP1, TJP1, TJP3,
TK1, TK2, TKT, TLCD3B, TLE1, TLE2, TLE3, TLE4, TLE6, TLK2, TLL2, TLN1, TLN2, TLNRD1, TLR5, TM2D3, TM4SF1, TM4SF5, TM7SF2, TM7SF3, TM9SF2, TM9SF4, TMA7, TMBIM1, TMBIM4,
TMBIM6, TMC6, TMC7, TMC8, TMCC1, TMCC2, TMCC3, TMCO6, TMED10, TMED2, TMED3, TMED7, TMED8, TMEM106B, TMEM106C, TMEM115, TMEM120A, TMEM120B, TMEM123, TMEM126A, TMEM127, TMEM129, TMEM132A, TMEM134, TMEM135,
TMEM140, TMEM14A, TMEM14B, TMEM14C, TMEM150B, TMEM160, TMEM161B, TMEM165, TMEM167B, TMEM168, TMEM169, TMEM170A, TMEM170B, TMEM179, TMEM179B, TMEM18, TMEM181, TMEM182, TMEM183A, TMEM184A, TMEM191C, TMEM192, TMEM200A, TMEM203, TMEM212,
TMEM216, TMEM217, TMEM219, TMEM220, TMEM230, TMEM231, TMEM232, TMEM234, TMEM242, TMEM245, TMEM255A, TMEM256, TMEM256-PLSCR3, TMEM259, TMEM263, TMEM267, TMEM268, TMEM37, TMEM38A, TMEM39A, TMEM39B, TMEM41A, TMEM43, TMEM45A, TMEM45B,
TMEM51, TMEM63A, TMEM65, TMEM68, TMEM69, TMEM70, TMEM79, TMEM80, TMEM82, TMEM86A, TMEM86B, TMEM87A, TMEM8B, TMEM9, TMEM91, TMEM94, TMEM98, TMF1, TMPRSS4, TMPRSS6, TMSB10, TMT1B, TMTC2, TMTC4, TMX1,
TMX3, TNFAIP1, TNFAIP2, TNFAIP3, TNFRSF10B, TNFRSF10C, TNFRSF21, TNFRSF9, TNFSF4, TNIP1, TNK2, TNNT1, TNNT2, TNPO1, TNPO2, TNRC18, TNRC6A, TNRC6B, TNS1, TNS2, TNS3, TOB1, TOB2, TOGARAM1, TOGARAM2,
TOLLIP, TOM1, TOM1L2, TOMM20, TOMM20L, TOMM22, TOMM6, TOMM7, TONSL, TOP1MT, TOP3B, TOR1A, TOR1AIP1, TOR1AIP2, TOR1B, TOR2A, TOR4A, TOX3, TP53, TP53BP2, TP53I11, TP53INP2, TPD52, TPD52L1, TPD52L2,
TPH1, TPH2, TPI1, TPK1, TPM3, TPP2, TPPP2, TPRG1L, TPRKB, TPRN, TPST1, TRA2A, TRA2B, TRABD2A, TRADD, TRAF7, TRAIP, TRAK1, TRAM1, TRAPPC10, TRAPPC11, TRAPPC12, TRAPPC13, TRAPPC14, TRAPPC2,
TRAPPC2B, TRAPPC3, TRAPPC5, TRAPPC6B, TRAPPC8, TRAPPC9, TRAV2, TRBV14, TRBV30, TRDMT1, TREML1, TREX1, TRGV1, TRGV9, TRIAP1, TRIB1, TRIB3, TRIM13, TRIM17, TRIM2, TRIM23, TRIM24, TRIM25, TRIM32, TRIM33,
TRIM34, TRIM36, TRIM40, TRIM41, TRIM44, TRIM46, TRIM47, TRIM50, TRIM52, TRIM56, TRIM74, TRIP10, TRIP12, TRIP13, TRIP4, TRIR, TRMT1, TRMT10C, TRMT13, TRMT1L, TRMT2A, TRMT44, TRMT5, TRMT6, TRMT61A,
TRMT61B, TRMU, TRNAU1AP, TRNP1, TRPC1, TRPC7, TRPM4, TRPM7, TRPV2, TRUB1, TSC1, TSC22D2, TSC22D4, TSEN15, TSEN34, TSFM, TSG101, TSGA10, TSGA10IP, TSHZ2, TSKU, TSLIG3B, TSN, TSNARE1, TSNAX,
TSNAX-DISC1, TSPAN1, TSPAN10, TSPAN33, TSPAN4, TSPAN8, TSPYL2, TSR3, TSSC4, TSSK3, TST, TSTD3P, TTC1, TTC12, TTC14, TTC19, TTC27, TTC3, TTC31, TTC32, TTC33, TTC34, TTC39A, TTC39B, TTC39C,
TTC4, TTC5, TTC7A, TTC9C, TTI2, TTL, TTLL1, TTLL11, TTLL12, TTLL4, TTPAL, TTR, TTYH1, TTYH2, TUBA1B, TUBA4A, TUBB, TUBB2A, TUBB2B, TUBB3, TUBD1, TUBGCP4, TUBGCP5, TUFM, TUFT1,
TULP4, TUT1, TUT4, TUT7, TVP23B, TVP23C, TWF1, TXNDC11, TXNDC12, TXNDC15, TXNDC17, TXNDC5, TXNDC9, TXNIP, TXNL1, TXNL4A, TXNL4B, TXNRD1, TXNRD2, TYMP, TYMS, TYRO3, TYW3, U2AF2, U2SURP,
UAP1, UBA1, UBA2, UBA3, UBA5, UBA52, UBA6, UBA7, UBAC1, UBALD1, UBALD2, UBAP1, UBAP2, UBAP2L, UBASH3B, UBB, UBE2A, UBE2B, UBE2D2, UBE2E1, UBE2E3, UBE2G1, UBE2J2, UBE2K, UBE2L3,
UBE2N, UBE2O, UBE2Q2P16, UBE2V1, UBE2V2, UBE2Z, UBE3A, UBE3C, UBE3D, UBE4A, UBE4B, UBFD1, UBL5, UBL7, UBN2, UBP1, UBQLN1, UBQLN4, UBR1, UBR2, UBR5, UBTF, UBXN1, UBXN10, UBXN11,
UBXN2A, UBXN6, UCHL3, UCHL5, UCKL1, UCN2, UEVLD, UFC1, UGCG, UGDH, UGGT1, UGT2A3, UGT2B10, UGT2B11, UGT2B4, UGT2B7, UHRF2, UIMC1, ULK4, UMAD1, UMPS, UNC119, UNC13A, UNC50, UNC5B,
UNC80, UNC93B1, UPF1, UPF3A, UPP1, UQCC1, UQCC4, UQCC5, UQCC6, UQCR10, URB2, URGCP, URI1, UROD, UROS, USE1, USF2, USH1G, USHBP1, USO1, USP10, USP14, USP15, USP18, USP2,
USP20, USP22, USP24, USP3, USP30, USP33, USP34, USP36, USP39, USP4, USP40, USP42, USP43, USP47, USP54, USP7, USP8, USP9X, USP9Y, USPL1, UST, UTP11, UTP14A, UTP23, UTP3,
UTRN, UTS2B, UVRAG, UXT, VAC14, VANGL2, VAPA, VAPB, VARS1, VARS2, VASH2, VASN, VASP, VCAN, VCPKMT, VDAC2, VEGFA, VEGFB, VEGFD, VGF, VGLL4, VILL, VIP, VIRMA, VKORC1,
VMA12, VMAC, VMP1, VNN3P, VPS11, VPS13C, VPS13D, VPS16, VPS18, VPS25, VPS26A, VPS26C, VPS28, VPS29, VPS33B, VPS36, VPS37B, VPS37D, VPS41, VPS4B, VPS50, VPS51, VPS52, VPS53, VPS72,
VSIG10, VSNL1, VSTM2A, VTN, VWA5A, VWA5B2, VWA7, VWA8, VWC2L, VWCE, WARS1, WASF2, WASHC2A, WASHC2C, WASHC4, WASHC5, WASL, WBP4, WDFY1, WDHD1, WDPCP, WDR11, WDR19, WDR20, WDR24,
WDR25, WDR26, WDR3, WDR31, WDR35, WDR36, WDR37, WDR43, WDR45, WDR45B, WDR46, WDR48, WDR53, WDR54, WDR59, WDR7, WDR70, WDR72, WDR73, WDR74, WDR81, WDR83, WDR83OS, WDR90, WDR91,
WDTC1, WEE1, WFDC1, WFDC3, WIPF2, WIPI1, WIZ, WNK4, WNT2B, WNT3, WNT9B, WRAP53, WSB1, WSB2, WTAP, WTIP, WWC1, WWC2, WWP2, XAB2, XBP1, XPO6, XPO7, XPOT, XRCC5,
XTBD1, XXYLT1, XYLB, YAE1, YAF2, YAP1, YARS1, YBEY, YBX3, YDJC, YES1, YIPF3, YIPF4, YIPF5, YIPF7, YKT6, YLPM1, YME1L1, YOD1, YPEL1, YPEL3, YTHDC1, YTHDC2, YTHDF1, YTHDF2,
YTHDF3, YWHAE, ZAP70, ZBBX, ZBED11, ZBED6, ZBED8L, ZBTB1, ZBTB10, ZBTB17, ZBTB2, ZBTB20, ZBTB21, ZBTB25, ZBTB33, ZBTB35, ZBTB37, ZBTB38, ZBTB4, ZBTB40, ZBTB41, ZBTB42, ZBTB45, ZBTB49, ZBTB5,
ZC3H10, ZC3H11A, ZC3H12A, ZC3H3, ZC3H4, ZC3H6, ZC3H7A, ZC3HAV1, ZC3HC1, ZCCHC2, ZCCHC4, ZCCHC7, ZCCHC9, ZCWPW1, ZDHHC11, ZDHHC16, ZDHHC18, ZDHHC2, ZDHHC3, ZDHHC8, ZDHHC9, ZEB1, ZER1, ZFAND1, ZFAND2A,
ZFAND2B, ZFAND5, ZFHX2, ZFHX3, ZFP2, ZFP30, ZFP36, ZFP36L1, ZFP36L2, ZFP37, ZFP90, ZFP91, ZFP91-CNTF, ZFPL1, ZFPM1, ZFR, ZFR2, ZFTA, ZFTRAF1, ZFYVE26, ZFYVE27, ZFYVE9, ZG16B, ZGPAT, ZGRF1,
ZIM2, ZKSCAN1, ZKSCAN2, ZKSCAN4, ZKSCAN7, ZKSCAN8, ZMAT1, ZMAT2, ZMAT5, ZMIZ1, ZMPSTE24, ZMYND10, ZMYND11, ZMYND15, ZMYND8, ZNF10, ZNF101, ZNF106, ZNF112, ZNF117, ZNF134, ZNF136, ZNF140, ZNF142, ZNF148,
ZNF155, ZNF16, ZNF165, ZNF169, ZNF17, ZNF174, ZNF18, ZNF180, ZNF182, ZNF185, ZNF19, ZNF20, ZNF200, ZNF202, ZNF205, ZNF212, ZNF217, ZNF221, ZNF223, ZNF224, ZNF225, ZNF226, ZNF23, ZNF232, ZNF233,
ZNF234, ZNF248, ZNF250, ZNF251, ZNF253, ZNF256, ZNF26, ZNF263, ZNF266, ZNF268, ZNF274, ZNF277, ZNF28, ZNF280B, ZNF280C, ZNF280D, ZNF282, ZNF283, ZNF284, ZNF286A, ZNF292, ZNF296, ZNF3, ZNF316, ZNF317,
ZNF318, ZNF320, ZNF324, ZNF326, ZNF329, ZNF331, ZNF333, ZNF337, ZNF34, ZNF343, ZNF345, ZNF350, ZNF354A, ZNF358, ZNF37A, ZNF383, ZNF385A, ZNF391, ZNF394, ZNF398, ZNF408, ZNF410, ZNF416, ZNF417, ZNF420,
ZNF425, ZNF426, ZNF432, ZNF440, ZNF442, ZNF443, ZNF444, ZNF446, ZNF451, ZNF460, ZNF461, ZNF468, ZNF48, ZNF484, ZNF487, ZNF490, ZNF491, ZNF496, ZNF500, ZNF501, ZNF511, ZNF512B, ZNF526, ZNF528, ZNF529,
ZNF530, ZNF532, ZNF540, ZNF543, ZNF544, ZNF546, ZNF547, ZNF550, ZNF551, ZNF552, ZNF554, ZNF564, ZNF569, ZNF570, ZNF571, ZNF572, ZNF575, ZNF579, ZNF580, ZNF581, ZNF585A, ZNF585B, ZNF587B, ZNF589, ZNF593,
ZNF594, ZNF596, ZNF599, ZNF608, ZNF609, ZNF610, ZNF615, ZNF616, ZNF621, ZNF627, ZNF628, ZNF629, ZNF638, ZNF644, ZNF649, ZNF652, ZNF655, ZNF658, ZNF664, ZNF668, ZNF670, ZNF670-ZNF695, ZNF688, ZNF695, ZNF696,
ZNF703, ZNF706, ZNF707, ZNF709, ZNF713, ZNF721, ZNF740, ZNF746, ZNF747, ZNF76, ZNF761, ZNF763, ZNF764, ZNF765, ZNF770, ZNF773, ZNF775, ZNF778, ZNF780A, ZNF781, ZNF782, ZNF783, ZNF786, ZNF787, ZNF788P,
ZNF789, ZNF79, ZNF790, ZNF791, ZNF799, ZNF805, ZNF81, ZNF821, ZNF827, ZNF839, ZNF843, ZNF844, ZNF846, ZNF878, ZNF879, ZNF891, ZNG1C, ZNG1E, ZNG1F, ZNHIT1, ZNHIT2, ZNHIT3, ZNHIT6, ZNRF1, ZNRF2,
ZNRF3, ZPR1, ZSCAN12, ZSCAN2, ZSCAN22, ZSCAN25, ZSCAN29, ZSCAN30, ZSCAN32, ZSCAN5A, ZSCAN9, ZSWIM1, ZSWIM4, ZSWIM5, ZSWIM6, ZSWIM7, ZSWIM8, ZWILCH, ZYG11B, ZZEF1
